microRNA set: trans-Golgi network membrane (GO:0032588)
Species: Mus musculus
Database: miEAA, GO Annotations indirect mature

microRNAs (68):
mmu-let-7b-5p mmu-miR-1192 mmu-miR-1198-5p mmu-miR-124-3p mmu-miR-136-5p mmu-miR-149-5p mmu-miR-15a-5p mmu-miR-17-5p mmu-miR-181a-5p mmu-miR-181b-5p mmu-miR-181c-5p mmu-miR-181d-5p mmu-miR-185-5p mmu-miR-1892 mmu-miR-1896 mmu-miR-190a-5p mmu-miR-1927 mmu-miR-1943-5p mmu-miR-1953 mmu-miR-1958 mmu-miR-199a-3p mmu-miR-199b-3p mmu-miR-19b-3p mmu-miR-1b-5p mmu-miR-216b-5p
mmu-miR-22-3p mmu-miR-223-3p mmu-miR-224-5p mmu-miR-24-3p mmu-miR-26a-5p mmu-miR-297a-5p mmu-miR-301b-3p mmu-miR-3064-5p mmu-miR-3065-5p mmu-miR-3076-5p mmu-miR-3085-3p mmu-miR-3087-3p mmu-miR-30e-5p mmu-miR-3109-3p mmu-miR-3113-5p mmu-miR-324-3p mmu-miR-329-3p mmu-miR-340-5p mmu-miR-342-3p mmu-miR-3470a mmu-miR-3473a mmu-miR-34b-5p mmu-miR-362-3p mmu-miR-362-5p mmu-miR-377-3p
mmu-miR-3966 mmu-miR-425-5p mmu-miR-466b-3p mmu-miR-466c-3p mmu-miR-466f-3p mmu-miR-466m-3p mmu-miR-466o-3p mmu-miR-466p-3p mmu-miR-466q mmu-miR-495-3p mmu-miR-500-3p mmu-miR-501-3p mmu-miR-501-5p mmu-miR-5120 mmu-miR-758-3p mmu-miR-7b-5p mmu-miR-882 mmu-miR-9-5p
